# ZNF292 (zinc finger protein 292)

Organism: Homo sapiens
Source: ChEA3 tissue library, liver
Content: genes co-expressed with the factor in samples of this tissue

Co-expressed genes (300):
ATRX ANKRD36 ATF7IP RAPGEF6 LATS1 SCAF11 CNOT2 RICTOR KMT2A PHIP ANKRD36B SHPRH KMT2E NIPBL CHD9 KDM5A CCDC186 GCC2 BRD10 ANKRD36C ZBED6 REST USP34 LNPEP AC092881.1
AGO3 RUFY2 FER VPS13B VPS13C GOLGB1 PHF3 DMTF1 SMC5 KMT2C ARID4B ZNF407 RSF1 ZNF708 SMAD2 NF1 BDP1 APC NSD3 CEP290 SCD5 CEP97 CLASP2 SETX MBD5
BRWD1 ARID2 AQR BOD1L1 RSRC2 LPP DDHD1 SETD2 RP11-254B13.4 ZFC3H1 PCM1 NKTR BLTP1 BIRC6 RLF USP37 REV3L COG5 PPP1R12A TBCK ZCCHC7 FNIP1 ATAD2B PIAS2 BPTF
ZNF236 PHC3 BCLAF1 CSPG4P12 ESCO1 ATM CCDC144BP ZNF148 SLK ZNF678 NOTCH2NLA INTU DNAH14 LCOR TRIM33 AK3P5 NBEAL1 FRYL ZNF791 ZNF431 DOCK7 ZSCAN30 CEP85L CHD1 DMXL1
ERCC6L2 PEAK1 BBX ZNF264 PDS5B HIPK1 SENP6 ZNF460 TBC1D32 GPATCH2L POU2F1 DICER1 INO80D TNRC6B RESF1 SMCHD1 PDS5A RSBN1 PCNX4 RC3H1 DNAJB14 ASH1L SPINK9 MDM4 ARID1B
GPBP1 ATXN7 TEX10 CENPC USP33 INTS6 ZZZ3 MINDY2 RNF111 FAM228B RIF1 AAK1 ZNF43 ZDHHC21 UBN2 CEP350 SPEF2 ZNF207 KANSL1 MED13 RGPD5 WDFY3 ZNF644 CTDSPL2 ZNF430
CHD2 LRRTM2 RP11-1264N5.1 ZNF480 EMSY CHD7 HACE1 RP11-437B10.1 ARFGEF1 KAT6B GK5 TPR TIGD1 SBNO1 ZNF471 RB1CC1 UTRN NHLRC2 RNF169 PBRM1 ICE2 NOPCHAP1 UBR5 AC159540.14 KIAA1328
SON POU5F2 MGA RNMT RO60 ZDBF2 MYCBP2 MED13L PRDM2 ADAMTSL3 PIBF1 TASOR SP3 ZNF439 ZNF519 PIK3C3 ANKAR ZNF8 TAS2R30 BTBD7 MTF2 USP25 RANBP2 ZNF800 RASA1
RP11-571F15.2 ANKRD17 AFF1 SMARCAD1 MAP3K1 USP8 PRR14L MED23 RAD50 SMG1P5 MMS22L WAC ZNF484 TCERG1 THUMPD1 MRTFB MATR3 DPP8 LTN1 JMJD1C PDE7A PIKFYVE PCF11 ZNF426 ALMS1
ZNF782 SRPK2 BAZ2B CCDC144A NPAT RFX7 BMP2KL ZNF506 HEATR5B ERBIN SRFBP1 GIGYF2 SCAF8 SNAPC3 SREK1 NCOA3 AFG2A N4BP2L2 LRRFIP1 SMAD5 TMEM182 PIAS1 KIAA0825 KDM4C LRBA
FGF13 TOP2B AKAP11 MKLN1 NCOR1 ZNF254 ZNF37BP ZNF93 XRN1 TCF12 ZNF91 TTC21B TNKS2 SLF2 RBBP6 LRCH3 CCDC122 AKAP9 HAUS3 PUS7L RP11-449H3.3 ZNF141 POFUT3 KPNA5 SMARCA5
ZNF850 UBR1 PRDM5 ZFP82 PACRGL RP11-709A23.2 DGKH TET2 CEP135 NPAP1 ZNF621 ZNF124 ZNF551 NEMF EPC1 EBLN2 ZNF571 KATNBL1 RPAP2 MTRNR2L10 UGGT2 RABGAP1 DDX3P1 PNISR PRP4K
